Organism: Homo sapiens
Source: Enrichr library Rummagene signatures
Set type: gene sets mined from supplementary tables of open-access papers
Resource: https://rummagene.com/

Labelled up (235):
AGT, ALDH4A1, ANLN, ANXA3, APCDD1, AREG, ASCL2, ATAD2, ATP11A, AURKA, AXIN2, AZGP1, BAMBI, BGN, BMP4, BOP1, CA9, CBX4, CBX8, CCL20, CCL24, CCND1, CDC25B, CDC45, CDC6,
CDCA7, CDH11, CDH3, CDK1, CEMIP, CENPF, CEP55, CGREF1, CHI3L1, CHPF, CHTF18, CIBAR1, CKAP2, CLDN1, CLDN2, COL12A1, COL1A1, COL1A2, COL3A1, COL5A1, COL5A2, COXFA4L2, CSE1L, CTHRC1, CTSL,
CTSV, CXCL1, CXCL2, CXCL3, DBNDD1, DDIT4, DGAT2, DIAPH3, DKC1, DMKN, DPEP1, DUSP14, E2F1, E2F5, ECT2, EFNA3, ENC1, EPHB3, EREG, ETV4, EVPL, FAM89A, FGFRL1, FKBP10, FOSL1,
FOXQ1, FSCN1, FXYD5, GALNT6, GDF15, GDPD5, GINS1, GPT2, GRIN2D, GTF2IRD1, GTF3A, GZMB, GZMH, HES6, HILPDA, HJURP, HOXB8, HSPH1, IQGAP3, JAG2, JPH1, KCNN4, KIF20A, KLK10, KRT23,
KRT80, LARGE2, LCN2, LGR5, LIF, LOXL2, LY6E, LY6G6D, LYAR, LYZ, MACC1, MDFI, MELTF, MET, MFAP2, MLXIPL, MMP1, MMP11, MMP12, MMP3, MMP7, MMP9, MND1, MRGBP, MROH6,
MSLN, MTHFD1L, MYBL2, NEBL, NECTIN4, NFE2L3, NKD1, NKD2, NME1, NME1-NME2, NME2, NME2P1, NUF2, ORC6, OSBPL3, PABPC1L, PALD1, PAQR4, PCSK9, PDPN, PGGHG, PHGDH, PHLDA1, PKMYT1, PLAU,
PLEKHG4, PLEKHS1, PMAIP1, PMEPA1, POSTN, PPAT, PPM1H, PRSS22, PSAT1, PSPH, PTK7, PTP4A3, PUS7, PYCR1, RECQL4, REG4, RFC3, RGS16, RHBDF2, RNF43, RPL22L1, RPL36A, RUBCNL, S100A11, SAPCD2,
SCD, SERPINB5, SERPINE1, SKA3, SLC17A9, SLC2A1, SLC38A5, SLC39A10, SLC5A6, SLC6A6, SLC7A5, SLCO4A1, SMOX, SNTB1, SORD, SOX4, SOX9, SPARC, SPNS2, SPP1, SPTBN2, SQLE, SRPX2, SULF1, SULT2B1,
SYT7, TCF7, TEAD4, TESC, TGFBI, TGIF2, THBS2, THY1, TIMP1, TMEM132A, TMEM97, TNFRSF12A, TNS4, TOMM34, TOP1MT, TPX2, TRAF5, TRIB3, TRIM29, TRIP13, TROAP, TRPM2, UBD, UBE2C, UBE2S,
UHRF1, UTP14A, UTP14C, VCAN, VEGFA, VSNL1, VWA2, WDR90, ZNF692, ZNRF3

Gene list: PMC9663999-CTM2-12-e973-s007.xlsx-top250 Up-Regulated genes-Unnamed 1
Study: PMC9663999
